Disease: Craniopharyngioma
Species: Homo sapiens
Database: DisGeNET, all sources
UMLS: C0010276
Class: Neoplastic Process

Score 0.3 or more (2):
CTNNB1, BRAF

Score 0.1 to 0.3 (3):
- APC (APC regulator of Wnt signaling pathway)
- IGF2 (insulin like growth factor 2)
- H19 (H19 imprinted maternally expressed transcript)

Score below 0.1, mostly text-mined (59):
- GH1 (growth hormone 1)
- IL6 (interleukin 6)
- POMC (proopiomelanocortin)
- PROP1 (PROP paired-like homeobox 1)
- GHR (growth hormone receptor)
- MAP2K7 (mitogen-activated protein kinase kinase 7)
- VEGFA (vascular endothelial growth factor A)
- POSTN (periostin)
- CD274 (CD274 molecule)
- ACP1 (acid phosphatase 1)
- ACTB (actin beta)
- ALB (albumin)
- ALCAM (activated leukocyte cell adhesion molecule)
- AR (androgen receptor)
- ATM (ATM serine/threonine kinase)
- CA9 (carbonic anhydrase 9)
- CLDN7 (claudin 7)
- ESR1 (estrogen receptor 1)
- HIF1A (hypoxia inducible factor 1 subunit alpha)
- HSD11B1 (hydroxysteroid 11-beta dehydrogenase 1)
- IDH1 (isocitrate dehydrogenase (NADP(+)) 1)
- IGF1R (insulin like growth factor 1 receptor)
- CXCL8 (C-X-C motif chemokine ligand 8)
- KDR (kinase insert domain receptor)
- LGALS1 (galectin 1)
- EPCAM (epithelial cell adhesion molecule)
- MC4R (melanocortin 4 receptor)
- PGR (progesterone receptor)
- POU1F1 (POU class 1 homeobox 1)
- PTCH1 (patched 1)
- RPE65 (retinoid isomerohydrolase RPE65)
- CCL2 (C-C motif chemokine ligand 2)
- CXCL12 (C-X-C motif chemokine ligand 12)
- SHH (sonic hedgehog signaling molecule)
- SMO (smoothened, frizzled class receptor)
- FSCN1 (fascin actin-bundling protein 1)
- SOX9 (SRY-box transcription factor 9)
- SRY (sex determining region Y)
- TNF (tumor necrosis factor)
- TOP2A (DNA topoisomerase II alpha)
- UVRAG (UV radiation resistance associated)
- VTN (vitronectin)
- CXCR4 (C-X-C motif chemokine receptor 4)
- TP63 (tumor protein p63)
- SOCS1 (suppressor of cytokine signaling 1)
- CLDN1 (claudin 1)
- CKAP4 (cytoskeleton associated protein 4)
- PART1 (prostate androgen-regulated transcript 1)
- GDE1 (glycerophosphodiester phosphodiesterase 1)
- CD276 (CD276 molecule)
- LYPD4 (LY6/PLAUR domain containing 4)
- MIR132 (microRNA 132)
- MIR141 (microRNA 141)
- MIR150 (microRNA 150)
- MIR15A (microRNA 15a)
- MIR21 (microRNA 21)
- MIR23A (microRNA 23a)
- MIR24-2 (microRNA 24-2)
- POTEF (POTE ankyrin domain family member F)
